# GNA13

Organism: Homo sapiens
Source: Harmonizome dataset Pathway Commons Protein-Protein Interactions
Set type: interacting protein
Association: protein-protein associations from low-throughput or high-throughput protein-protein interaction data
Measurement: association by data aggregation

guanine nucleotide binding protein (G protein), alpha 13.  (NCBI Entrez Gene Database, 10672)

Genes (423):
OGDH, CAT, SLC1A5, MCM6, GNAI2, ACTN4, ALDH18A1, RPS6KA1, DNAJA2, COPB1, ATP1A4, DNAJA1, HSP90AB4P, CSDE1, TOR1AIP2, ELAVL1, AFG3L2, DYNC1I2, TRIM28, CKAP4, HNRNPD, ATP2B1, CAPZA1, DHX9, LCP1,
PDCD6IP, PSMC3, ERLIN1, RNH1, MSH2, ATP2B4, DDOST, TUBB1, PLS1, SQOR, WDR77, BABAM2, COPG2, GNAI3, CANX, MCM4, PPP2R2A, EIF3F, NCSTN, HADHB, NUCLEOLIN, PRRC2B, USP15, SRPRA, COPB2,
KPNB1, GNA11, CCT8, ESR1, GFPT1, ACTG1, M6PR, CARD9, CDC42, GNAQ, OGDHL, PSMD6, FDFT1, CXCL12, HSP90AA2P, SURF4, AP1B1, IKBIP, CLGN, PRKACB, TSHR, CPT1A, RBBP4, RAC2, EIF4A1,
CTPS2, LRP1, RHOA, SCAMP3, S1PR4, PPP1CB, BAG6, HEATR3, PSMD13, PSMC4, ERLIN2, MTA2, UBA7, MYO1E, DNM1, GART, MYO1F, VCP, AIP, CCT3, PTK2B, NXN, GRK2, CAPN2, ABCD1,
PSMC6, IMMT, GNA12, XPO4, PRKCE, ATAD3C, EIF4G1, KIF5B, EFTUD2, SERPINB8, S1PR3, LANCL1, HARS1, CTNND1, COPE, TUBAL3, STAT3, IARS1, EEF1G, CNOT3, SCFD2, LRPPRC, TUBB8, FAR1, ACOT8,
MAP3K5, NIBAN1, ARHGAP4, VPS35, SDHA, SCCPDH, ZMPSTE24, DNM2, ARHGEF2, PSMD12, RHOG, EIF3H, PFKP, ATG7, PPP1CC, SERPINH1, RGS16, EEF2, NRDC, PSMD2, PHGDH, TMPO, FKBP8, DCTN2, MARS1,
AKAP13, VDAC2, MCM2, ATAD3A, RDX, CDH2, ATP5F1B, ATP2B3, ATP2A3, ATXN10, GNAS, TRIP13, PRKAG1, IPO8, GNAT3, CDH1, SF3A1, RAC1, NONO, AHCY, NCAPG, XRCC5, ABCC1, F2R, CYRIA,
OTULINL, OPLAH, TUBB3, ARHGEF28, GARS1, WASHC5, GRK3, CSTF3, PSMD14, POLD1, HSP90B1, EIF3G, VARS1, RNPEP, MYH9, MOGS, PRR4, TGFBR1, AKAP3, ATP6V1H, ATP6V1A, CACYBP, IPO7, IKBKB, AIMP1,
IPO5, PPP2CB, ITGB2, SUN2, ATP1A2, HSP90AB1, SYNCRIP, PABPC4, EEF1D, ATP2A1, RIC8A, KIF5A, NSF, SLC25A12, PCBP2, CCT2, TUFM, NEK9, PRMT5, HSP90AA1, COLGALT1, GPR17, DDB1, LRRK2, RHOC,
TIMM50, EIF4A2, APEH, KCTD12, PPP5C, MDM2, PRMT1, EIF3A, PDIA6, LARS1, AARS1, TPP1, BZW2, USP3, DYNC1LI2, PSMD1, ALAD, CARS1, ARHGEF1, PRKACA, RHOB, IKBKG, NDUFS1, QARS, ATL3,
GNAI1, TNPO2, COPA, ATAD1, ATP2B2, CSE1L, ACTG2, OLA1, EIF3I, GNAL, RPLP0, ATP6V1B2, PLOD1, TRAP1, S1PR2, COPG1, XPO7, HSP90AB2P, CUL4B, GFPT2, DOCK8, BUB3, AP2B1, GNAO1, LPAR1,
MCF2, DHCR24, CTNNA1, ARHGEF11, CAND1, PFKL, SEC63, UBA1, PKLR, RPS6KA2, EXOC5, RARS1, CTNNB1, EIF3B, ACTN2, CTPS1, PDHB, WDTC1, LRRC8C, UBC, DNAJC9, PSMD3, NOMO1, ALDH2, IMPDH2,
DLST, LMAN2, CNOT11, HSPD1, SFXN3, MTNR1A, ERGIC3, FASN, EIF3C, KIF5C, CCT5, XRCC6, PSMD7, ESYT1, TNPO1, KLC1, KHSRP, ZWILCH, ELMO2, TUBB4A, GNG2, PSMD11, TBXA2R, RPS6KA3, CDC37,
KARS1, HNRNPR, PRKCD, GALK1, CYFIP1, SLC25A13, CXCR4, PABPC3, DARS1, SEC23B, AP3B1, CORO7, HAT1, ATP1A1, CYRIB, XPOT, CCT7, CNOT10, MAPK1, CAP1, IPO9, CBR3, LPCAT1, AGPAT5, AARSD1,
CAMK2D, ATP2A2, GMPS, IDH2, SLC3A2, RIMBP2, XRCC4, TECR, PDHA1, STXBP2, HNRNPH1, F2RL3, DNM3, ACTN3, ARHGEF7, EIF3D, PABPC1, CPSF6, PAICS, ACTN1, PPT1, PRKDC, HSP90AA4P, SLC7A5, DRD5,
ATP1A3, HNRNPM, F2RL2, CXCR5, PLIN3, EDNRB, PRKCB, DNM1L, LPCAT2, DHX15, SMARCB1, PPP1CA, DHCR7, SH3BP1, PLAA, CUL4A, UBE3C, SART3, IDH1, NCKAP1L, ACLY, DPYSL2, PRKAR2A, EIF4G3, ATP4A,
ADK, ESYT2, CYFIP2, HSPA9, CCT6A, RRM1, SCYL1, PCBP1, CLTC, ILKAP, UQCRC2, TARS1, SLC25A24, PLS3, HADHA, KTN1, CHI3L1, ARHGEF12, FAF2, XPO1, PPA2, ALDH1L2, PSMC5

Link: http://www.ncbi.nlm.nih.gov/gene/10672
